PEX5L (Homo sapiens): relations recorded in curated interaction databases

PEX5L interacts with HCN1 (BioGRID) [PMID 27911380]; HCN4 (IntAct/DIP) [PMID 25800552]; KRT18 (IntAct/BioGRID) [PMID 30021884]; KRT8 (IntAct/BioGRID) [PMID 30021884]; PEX7 (BioGRID) [PMID 25538232]; RAF1 (HPRD) [PMID 15302887]; RPS25 (IntAct/BioGRID) [PMID 30021884]; TRIM67 (BioGRID) [PMID 36215168]; VIM (IntAct/BioGRID) [PMID 30021884].